# ZNF251 (zinc finger protein 251)

Organism: Homo sapiens
Source: ChEA3 tissue library, retina
Content: genes co-expressed with the factor in samples of this tissue

Co-expressed genes (300):
ZSCAN9, SUPT20H, WDR48, MTERF2, TSTD2, PCGF3, RBM6, CCDC112, DMTF1, PRPF39, TCAF1, WDR19, DYNC1I2, TRA2A, CLK1, HNRNPK, SF3B1, MEX3A, HNRNPDL, ZBTB26, NREP, TMEM218, ARGLU1, PHC1, RBM8A,
PNISR, ANAPC4, ZNF354A, FNBP4, USPL1, FNBP1L, AHSA2P, HNRNPA1L2, RBM4B, ZNF300, RSRC2, TTC14, NSD3, ZNF202, DCTN4, C9orf72, NEK3, CCNL2, CSRNP2, ANKRD49, CELF1, RBPJ, MAP3K7, CCDC14, SVBP,
ZC3H11A, KIAA0408, DDX39B, ZBTB39, UBXN7, UHRF2, GTF2IP1, RBM17, LYSMD1, TARDBP, SRSF11, PPWD1, PCDHB15, ZNF22, ZNF84, CLK2, SRSF5, HNRNPH1, CCDC34, RBM5, GTF2IP4, ZSCAN26, DCAF12, CCNT2, DNALI1,
TRMT13, U2SURP, TMEM169, AGER, TRIM45, SLC25A36, KMT5B, YTHDC1, MAPK8, TCERG1, EIF4A2, EIF4G2, AGAP4, C2CD5, TIA1, CNOT6, CCT6A3P, TRIM24, STMN1, CGGBP1, EZH2, PPIEL, C2orf68, RAF1, ZIC2,
RP4-635E18.9, SIRT1, AGAP6, MEAF6, BEND7, HDAC2, CRACD, YAE1, NAA40, PBX2, SFPQ, TIAL1, RBM25, CYP2R1, RP4-665N4.4, PGBD1, H3-3A, VASH2, TIPRL, TMEM121B, PRPF38B, SRSF3, OGA, STRIP1, MED4,
ANKZF1, CXXC4, NAA16, ING3, BUD13, AADAT, LDLRAD3, ZNF664, SETD5, UPF3A, AC024937.6, NSUN6, SLC25A27, ATXN7L2, PABPN1, POLB, SPIN1, EFCAB7, TNKS, ARK2C, NR2C1, WASF1, LMBR1L, LRRN3, HNRNPA0,
SESTD1, SUPT7L, IL18BP, RNF214, MTF2, TAF11, FUBP1, WDR27, LUC7L, RP11-616K6.1, LUC7L3, HNRNPA3, NBPF12, ZFTA, GOLGA6L9, HMGB1, HNRNPR, CPSF7, METTL3, ZFP62, BCLAF1, SNAPC3, PURG, SRSF10, SMARCAD1,
RBBP4, MED23, MTERF4, MBD4, ZCCHC18, PAN2, BACH2, ZNF117, ACIN1, PRP4K, RIMS3, METTL17, HNRNPH3, KIDINS220, CCDC82, RP11-141C7.3, MAP4K4, MBTD1, PDE7A, SENP7, DHX9, SRSF7, VANGL2, FAM76B, SET,
NWD2, ING4, ANKRD10, MSL1, UBTD2, SMARCA5, DCP1A, IFT80, SOX2, YPEL1, NCBP2, ZNF140, PTPRO, AIF1L, GRIP1, CBX1, STX18, ATAT1, TFAMP1, FGFBP3, NKAPD1, PBRM1, ZIC5, AP4B1, TSC1,
ZNF3, FBXO11, CLDND1, RCOR3, RPL22, RP11-168A11.4, ZRANB2, PTMA, NPR2, CREBZF, HNRNPA1, KDM3A, MARCHF8, CBX3, CHRNB4, ZBTB5, BTAF1, KDM1A, SEMA6C, AASDHPPT, RPL7, TFDP2, CIB4, TRIM71, RAD17,
CCNI, EPC2, DACH1, KLHL23, MLLT10, AGPAT4, NKTR, DTX4, KHDRBS1, EXOC1, ZNF311, PRKAB2, MACROH2A1, SOX4, MSL2, ZC2HC1A, CEP290, SMARCD1, AC093838.4, LYSMD4, RAB2B, HNRNPC, SREK1, TEX14BP, GSK3B,
GDPD3, FAM13B, CCT6A2P, XPR1, TMTC2, HNRNPA2B1, POGZ, MAT2A, CCNG2, FAM117B, ADAM1A, CCL27, CDKN2AIP, NES, RP11-96L14.8, VCPKMT, HECTD2, CEP57, ZSWIM5, RPS3A, LSM11, SUDS3, KLHL7, SLC26A10P, ZNF189
